Gene set: mel-26
Species: Caenorhabditis elegans
Database: WormEnrichr library PPI Hubs BioGRID 2018
Set type: interaction partners of the named gene

Genes (30):
- apc-1 (Anaphase-promoting complex subunit 1)
- arl-13 (ADP-ribosylation factor-like protein 13B)
- C02F5.12 (Putative zinc finger protein C02F5.12)
- C16C8.12 (SKA2 domain-containing protein)
- cpz-1 (Cathepsin Z-1)
- cul-3 (Cullin family profile domain-containing protein;Cullin neddylation domain-containing protein;Cullin-3)
- ehs-1 (Eps15 (endocytosis protein) Homologous Sequence)
- F16B12.6 (DUF7747 domain-containing protein)
- F19B10.1 (FAM192A_Fyv6_N domain-containing protein)
- gcc-1 (GRIP domain-containing protein)
- gldr-2 (PAP-associated domain-containing protein)
- gop-1 (Protein CLEC16A homolog)
- hrpc-1 (RRM domain-containing protein)
- mdt-15 (Mediator of RNA polymerase II transcription subunit 15)
- mei-1 (Meiotic spindle formation protein mei-1)
- mel-26 (Protein maternal effect lethal 26;Protein roadkill)
- ned-8 (Ubiquitin-like protein NEDD8)
- ntl-4 (CCR4-NOT transcription complex subunit 4)
- pal-1 (Homeobox protein pal-1)
- pcf-11 (CID domain-containing protein;Polyadenylation and cleavage factor homolog 11)
- R02F2.5 (Prion-like-(Q/N-rich)-domain-bearing protein)
- rad-54.L2 (Helicase ARIP4;Helicase ATP-binding domain-containing protein)
- rbx-1 (RING-box protein 1)
- smo-1 (Small ubiquitin-related modifier)
- swsn-9 (Bromo domain-containing protein)
- unc-83 (KASH domain-containing protein;Nuclear migration protein unc-83)
- unc-89 (Muscle M-line assembly protein unc-89)
- Y105C5A.1 (ELM2 domain-containing protein)
- Y51H7C.3 (Lzipper-MIP1 domain-containing protein)
- ztf-16 (Zinc finger protein ztf-16)
